Organism: Homo sapiens
Source: ENCORI (starBase), predicted sites supported by Argonaute CLIP-seq

Targets (1183):
EIF1AX, ZDHHC2, ZHX3, NPLOC4, AP3M1, BICRA, VPS37B, LYPD3, COL6A2, AMER1, TMED3, TMEM129, HTT, WASF2, RNF31, IRF3, SLC2A1, AKAP12, CDC42EP3, PNPLA7, CEBPB, BSN, CGN, MOB3B, ZFC3H1,
ACD, TMEM237, TICRR, AL136295.4, MECP2, NEURL1, FBRS, SLC35B2, SELENON, ATXN7L3B, SYTL1, EAF1, PIK3C2B, FGD6, REPS1, INO80E, SLC39A1, NT5DC2, AC093525.2, RBL1, FA2H, SMARCD1, TMEM181, ARHGEF12, EFR3A,
TMEM177, TNFRSF25, CD320, CREBZF, SRPK1, GATA4, PIP4K2B, ELOA, WFS1, AGAP3, KIAA1191, TMEM33, STXBP1, FMNL2, ZNF768, GTF3C2, ARPIN, TNFSF12, DCHS1, GSN, TMEM201, FYCO1, ALDH6A1, ZNF692, THEM6,
ICA1, INF2, BAG1, PROSER1, EPHB6, MTMR1, HERC2, RSU1, KIF1C, POLR1A, CMTR1, PLEKHJ1, AGPAT3, PITPNB, NLE1, MRPL27, ABL1, AC136475.9, KLHL9, PPP4R2, BCR, NRBP1, CDIN1, ERC1, USP24,
SERPINA3, KRI1, CLCN6, ZNF512B, PANK3, COL1A1, ESAM, PKDCC, TAL1, AC106886.5, RNF44, C1orf115, CRAMP1, TOMM6, ARID3A, SAMD4B, AC004832.3, ZC3H14, PFKFB4, ATP6V0A1, CYTH1, MCAT, ELK4, COL4A2, SPPL3,
SCAF1, SLIT1, RHOBTB2, SCART1, MID1, PCGF3, NUDT3, MRPS34, PHLPP2, AFAP1, ADRA2A, USP11, CELF1, TMPPE, PODN, PIK3R3, RPS16, OGFOD2, SERTAD2, GDF11, FGFR3, FOXJ3, NCOR2, SIPA1L3, MOB3A,
MAPK8IP3, SURF4, GCHFR, WBP2, SLBP, TTL, SCAMP3, POFUT2, UBE2G2, ZNF275, FOXO1, PHF2, CES2, CTSZ, IL2RB, PRKDC, MAP3K9, SH3GL1, CLIP3, MAZ, SNRPN, STK40, RPL13, LMTK1, PNCK,
AK1, NEO1, RAB11FIP4, EXOSC6, RORA, SRP68, STAT3, STAG1, ABT1, IL6R, UBA52, BRD4, RPS10-NUDT3, CHMP7, GPR107, MAP2K6, DLGAP4, ABHD15, ENG, OVCA2, IP6K1, ATXN2L, SPIRE2, AKAP13, CERK,
TMOD2, PLEKHA1, SRSF11, PTPN23, CD2BP2, GAB1, SLC36A1, FYTTD1, CTNND2, HNRNPD, PRKCA, BX255925.3, PDCD6-AHRR, WWP2, MAPKAPK3, PRDM1, BCL2L2, CBS, KHNYN, GPS1, MAFF, TTYH2, C2CD5, RAD9A, RELN,
FADD, FSAF1, NRN1, PTPRN, FOXK1, FHIP1B, DMPK, SACK1G, HIC2, HDAC10, MAFG, MCAM, AL358472.7, ELP6, SMYD5, AAAS, PRKCSH, SH3BP2, ARRDC4, UBAP2L, RAB11FIP5, TAGLN2, FLYWCH1, CDCA3, ADAM19,
CTTN, SLC6A1, TM7SF2, ULK3, SNURF, KLF13, SLC46A1, MGLL, MRPS26, FAM53C, AHRR, MRPL20, TMCO6, CACUL1, SLC9A1, B3GAT3, SLC7A1, JAM3, PSMD7, RNF4, SERF2, TRIM37, NDST1, GLT1D1, COPS7A,
ISG15, UNC45A, ONECUT2, MTNAP1, PDE4B, TFE3, FBXW11, ZNF76, LIN28B, TOB2, PDPN, SARM1, EXOSC2, ARFGEF3, RTEL1-TNFRSF6B, COL6A1, EOGT, KIF1A, ADARB1, XRCC3, TNS3, LTBP2, RPUSD1, C2CD2, IGF2,
ADCY1, C22orf39, CTU2, HECTD4, CTIF, TEAD1, PATL1, RHPN1, EIF6, ZDHHC5, TTPAL, RAPGEF1, SLC25A37, SLC25A11, SETD5, COMMD4, GPSM1, GUCY1A1, TOMM20, TBC1D20, TSPOAP1, MTFP1, GSTK1, GDE1, EYA3,
CDH5, CDK16, GMEB2, ENTPD5, PPAT, NFIB, GOLGA3, SMOC1, KLHL15, SLC35A4, GRIN1, CLCN7, CDYL2, MLXIP, MYBPC3, ZNF629, PAG1, C12orf76, PCGF2, DUSP3, ANKRD52, IQSEC2, KIF21B, YWHAB, ATIC,
AC131160.1, DSTYK, RGMA, TNFAIP1, GOLM1, ERG, CDC42EP4, UNC80, TRIP11, KIF13B, PARP10, AHNAK, BEGAIN, RAB3B, KIAA0930, SNRNP70, USP49, STK35, VMA21, TSLIG2, ZNF106, APH1A, LY6E, RPS6KA3, EGFR,
USP42, ASIC1, PRMT2IP, RCC1, PITPNM2, ERBB2, DPH1, KIF26A, SEZ6L2, TGM2, NFIA, SLC25A24, HIPK2, QARS1, NSD1, TNFRSF1B, RLIM, CAMKK1, PAQR4, PTMS, NDUFA11, MICOS10-NBL1, KCNC4, DLX1, BUD23,
WTIP, PPIB, CXCL12, GPRASP1, HIVEP3, CASKIN2, EIF4G2, MAPKBP1, WNT9A, PAFAH1B1, SRF, CHMP4B, TANC2, BCL2L13, CALCOCO2, LGALS3BP, TTLL12, TIMP3, TTYH3, PLXNA2, DMWD, ZNF592, SUMO1, USP31, ARL5B,
SGTA, NCR3LG1, KIF5A, DHX30, SAMD4A, PDCD2, RMI2, ARIH1, KLF12, PPP6R3, RNF166, ALKBH5, REPIN1, ADAP1, PPP1R26, SUSD6, CRTC1, ZCCHC24, SLC12A5, RAP2A, KLF4, ATXN1L, DGCR8, TNPO2, ZXDB,
SH3PXD2B, PCYT1A, JPT2, PRDX5, PDK2, GABARAP, DERPC, VSTM2L, ATP6V0D1, GATD1, ZNF746, TLN2, CCND1, TGFBR3, CPSF6, ACVR1B, MPDU1, TNFRSF8, PATZ1, ATP11A, VPS13B, NRAS, RFX1, UNC13B, CCDC85C,
EIF2AK3, ALPL, AC009690.1, ZNRF3, TMEM123, TAOK1, APLN, MYBBP1A, MYO9A, CGGBP1, PPP4R1, VPS13D, LZTR1, LDLRAP1, CACNG3, ID3, ZNF687, ZNF738, EDEM1, DCAF7, ITPKB, MTERF4, NFIC, AHCYL1, CTDSP1,
TMX2, LRIG2, AP3S2, CNOT12, IPPK, NUP155, TTBK2, LYPLA2, MMS19, NAP1L4, ZER1, IPO4, GAK, AKR1B1, SGMS2, DUSP18, MBD3, DUSP9, OTUD3, POLR2E, NUFIP2, SIRAL2, STRADA, C1QTNF6, HES6,
RNF8, ERLIN1, CHMP1A, DNAJC27, FOXK2, HACD2, MBD6, CA12, E2F7, ZNF689, MARCKSL1, WDR33, SLC39A14, DOK6, AKAP8, CIRBP, SYN1, CTNND1, RNPEPL1, CIT, VANGL1, CCDC71, SH3BP4, PHPT1, CENPB,
PRR13, PRR12, UPF1, ATXN2, UBE2H, LARP1, AL157935.2, DHCR24, KLHL21, RGP1, CEMIP2, PBXIP1, KCNQ4, GCN1, ARPC5, PSMA3, D2HGDH, XPO7, RBM15B, GPCPD1, AMPD2, DENND4B, USP32, SMG1, BAZ2A,
RPS6KB2, ATP6V0C, THY1, SIX5, ADM2, MTARC1, MAP1LC3B, ABCB8, TAOK2, TGFBI, PYGO2, RAB40C, PEX14, CCDC50, DNAJA1, BCL9L, CDK18, MAGI3, HEXA, SCNN1A, MINPP1, MTAP, CAMSAP3, IFRD2, KBTBD2,
SLK, NENF, DGKQ, CC2D1A, ZMYM3, ARMC5, WNT5A, NCOA2, ARHGEF2, CD276, WNK2, PCLO, SYNGR2, SPRING1, PNMA6A, BRF1, TRMT61A, PROX1, NHLRC3, ANKS6, LSM11, LARP4B, ESYT2, GGA1, TBL3,
GAP43, LLGL1, MPZL1, EIF4EBP2, FBXW8, PDLIM7, CCDC93, CSRP2, SLC36A4, TMEM109, BAHD1, RALGAPA2, ETNK2, TNFRSF12A, NOTCH2, EFNA4, COPG1, ENDOD1, NEU3, SH3PXD2A, TCTA, KPNA6, CRKL, EIF3K, TNFAIP3,
MSN, RIMS3, ZSWIM8, CDK12, CCAR2, GRK6, TMEM25, ZNF710, TRIM8, TJP1, C20orf96, PSENEN, SCAMP5, WDR36, PEAK1, CHST3, COL3A1, TK2, SRPX, SRCAP, CORO1B, WBP1L, FSTL1, ZFYVE1, AVL9,
SSH3, GOLM2, KCMF1, MAP4K2, OSBP, MAP6D1, INPPL1, RNF216, ST3GAL5, ZMAT3, OSGIN1, DENND11, SLC41A1, ANKRD13B, TUBA1B, PSEN1, RNF220, PHF6, PDXK, ZC3H18, ESR1, PLXNA1, ITGA3, ATF7, PPCS,
LTBP4, DPYSL5, PELP1, NISCH, EXTL2, FOXP4, RANBP10, PTAR1, TMEM168, SCARB1, CAB39, TMEM183A, TSPAN7, SMAD7, H2AZ2, MARCHF8, MSL1, TNRC6A, AL031708.1, E2F2, MAPK14, RASSF1, TPP1, TPCN1, TMX4,
NFAT5, ZNF792, MBOAT2, MTCL2, GAS7, SRC, CARD19, FGFR1, CCNF, INO80D, PRKAG1, PPIL2, STX17, PLEKHB1, SNX19, CSRP1, DDX54, POGK, IFITM1, MICOS10, RNF26, ACADVL, WDFY1, PHF8, ARC,
CLUH, TBC1D2B, MID1IP1, TULP4, LONRF2, SHISA5, ARFRP1, NAP1L2, ALPK3, HOXA1, DNM1, DDX3X, FKBP9, NEMP1, UBE2D4, ANKRD46, ERF, TXNDC5, MGRN1, NEURL1B, HDAC3, DNAJC11, DNHD1, GRPEL1, CDC14B,
PLEC, H2AX, DST, FLCN, DENND5B, PTN, CLVS2, CTBP1, PPP2R1B, APLP1, AL049839.2, SMARCC1, HNRNPA3, SBNO1, SSH1, DOK7, WDR82, TEDC2, NF2, PDLIM5, HOXB9, MTF1, ASXL2, MAML1, SCN5A,
CABLES1, DCAF11, PLCG1, WDR5, SSH2, LITAF, HSD17B4, RTL10, CELSR2, SLC2A4RG, SH3TC1, TMEM127, CIZ1, DNAJC5, SLC45A3, TBC1D16, RBM23, SET, CCNT1, TMEM63A, SMNDC1, SLC35E2B, C2orf42, RAB3GAP1, CMTM4,
APEH, LIF, NUDCD3, RAPGEF5, MAP4, AC011530.1, FADS2, VCPKMT, GPX1, CSF3, THRB, FAM3A, NEK9, ZNF207, UNK, VPS39, ZNF827, DLC1, MSI2, MPPED1, CNTFR, TNS1, WNK1, CUX1, AC093512.2,
FOXP1, IDS, FLNA, PFAS, QSOX1, MDK, CYP26B1, ZNF623, EDC3, ZNF609, NUP160, NBEA, FASTK, NOTCH3, LAMC1, TP53I11, ADAMTS4, PACS1, RFTN2, AP001931.2, LGALSL, ADAT2, PPP1R12B, TCIRG1, PLPP6,
KMT2D, ESPL1, BAP1, JDP2, SAPCD2, KANSL3, WNT7B, TMEM80, NLGN2, FAM222B, SREBF1, INSR, MYO6, AL136295.1, SPIB, ALDH9A1, TMEM179B, SYT7, MAP3K8, ATXN7L3, SMAD2, HSPA9, ZNF70, BLTP3A, TMEM121B,
ADI1, RGS3, PLA2G15, FOXO3, POLE, RTL6, COMMD7, TNKS, C11orf24, GRIN2A, URM1, KDM6B, HNRNPUL1, ZNF641, XIAP, TFAP2A, DTX3L, SMCHD1, RABL6, IFITM2, CSNK1G2, SEMA7A, DICER1, GATAD2A, SV2A,
LMX1B, EHMT1, TCF3, SPAG9, SIK3, SMC1A, ASB13, FZD4, AL365205.1, SUSD5, ANKFY1, ZSCAN25, PPP2R2C, FN1, KDM2A, GPN2, MIDEAS, NUAK1, NECAP1, AC046185.1, CAPNS1, PPP3CB, METRN, RRP15, DFFA,
ABCC5, VANGL2, UBE2O, PBX1, SPTBN1, MAMLD1, ITSN1, ALDOA, SNX8, CISH, PGF, IRS2, PSMD9, AGRN, STX5, EI24, CACFD1, ARNT2, AC244197.3, NSD2, CHAC1, RRAGD, RASSF5, LDOC1, CYB5R3,
SLC38A10, FAF2, TCF7L2, NUP188, DYRK1B, VAT1L, ATP2A2, KMT2A, RNF169, PTGR3, CSF1, BCAS3, TNFRSF18, CPSF4, SNED1, RYR2, NDEL1, KLC2, MYL6, EXOC7, ZBTB20, ZNF805, GINS4, LIFR, ALDOC,
AGO1, ZNRD2, CEP164, BMPR2, PUM1, IFNAR2, TUB, PIP4P1, RBM33, CD99L2, ARFGAP1, PREX1, INCENP, BCAM, BRD2, AL136295.5, SLC25A44, IKBKB, ZBTB4, CREB3L2, COPZ1, CACNA1E, SDC1, TMEM87A, PARS2,
YPEL2, SEMA4B, ATP6V1E1, ADAM11, TBC1D14, WDR77, RAF1, MXRA7, APH1B, PNRC2, FAM168A, ABHD2, ATP6V0E2, TNFRSF6B, TMEM147, CEP72, CAMTA2, EFNA3, CNRIP1, ABCA10, TEAD3, PKM, TECPR1, MIEF1, MVB12B,
UBE2L3, ARMC6, NPTX1, MINK1, ZDHHC18, GTPBP1, RAB35, FOXF2, ATL3, ACTR1A, VTI1B, TOMM34, PAN3, MAEA, MAT2B, IFFO2, CEBPA, KIRREL1, UBE2Z, PTPRS, GNAI2, RHNO1, MYO5A, PBX3, CHTF8,
GGA3, MED22, SERPING1, AP1S1, GRIN3A, PROSER3, NAA60, TRPS1, SF3A1, GATAD2B, PLXNA3, HTD2, FLOT2, BTBD2, TMED9, TANGO2, VGF, PLEKHH3, KLF16, CASK, MTSS2, AC132217.2, ABCA2, NCLN, PADI2,
SBK1, SEC61A1, IMPDH1, ABCA5, WDTC1, TUBB6, RETREG2, SUDS3, ARF3, CDC25B, ATP2B4, ECHDC1, LONP1, PHLDB1, ANKLE2, SCARF1, TMEM245, CAV1, IRAK1, RAB5B, ZMIZ2, PLEKHO2, TM9SF1, HOXA3, SNX29,
SSR3, UBAP1, RPN1, FBXL19, FAM171A1, KDSR, WDR6, TMED4, CNOT2, ABAT, GMFB, SMURF1, ABI2, TKT, BLOC1S5-TXNDC5, EMP1, ARFIP2, CBX5, NDUFS7, LASP1, DAB2IP, ARHGAP20, JADE2, FAM220A, APMAP,
ZNF664, PLBD2, CLCF1, TNFRSF10B, SHANK3, LDLR, MMP2, TMEM120B, TMEM222, MRPL54, ESS2, SCAMP2, CCNY, AMOTL2, PEAR1, ATP9A, DIAPH1, PIGQ, CANX, RPL13A, PGAP6, DNAJB12, TPRA1, ZBTB5, RAP1GAP2,
EEIG1, RPP14, EHD2, STX1B, MGAT5, RASGEF1A, ULK1, ZNF142

microRNA: hsa-miR-3918
